Organism: Homo sapiens
Source: Enrichr library Rummagene transcription factors
Set type: gene sets mined from supplementary tables of open-access papers
Resource: https://rummagene.com/

Genes (792):
A4GALT, ABCB11, ABCG2, ACAN, ACKR2, ACKR3, ACSL1, ADAM19, ADAM22, ADAMDEC1, ADAMTS1, ADAMTS19, ADAMTS5, ADGRD1, ADGRG5, ADORA3, ADRA1B, ADTRP, AGPAT1, AHR, AIFM2, AK5, AKR1D1, ALAD, ALDH1L2,
ALDH3B1, ALDOB, ALKAL2, ALOX5, ALS2CL, ANGPT1, ANK3, ANKRD2, ANKRD50, ANKRD6, ANPEP, ANTXR1, AOX1, APAF1, APCDD1, APOA1, APOBEC4, AQP9, ARC, ARHGAP15, ARHGAP39, ARHGEF28, ARHGEF33, ARID5A, ARL14,
ARL4A, ARMC9, ARPC1A, ARSI, ASPN, ATP2B2, AUTS2, B2M, B3GNT7, BAALC, BBOX1, BDKRB1, BEAN1, BECN1, BEND3, BGLAP, BLK, BMERB1, BMP6, BMP8A, BMP8B, BMPER, BORCS8-MEF2B, BRICD5, BTBD19,
C1QL1, C1QL2, C1QTNF4, C1QTNF6, C3, C7, CA13, CA9, CACNA2D2, CADPS, CALHM6, CAMK2N1, CAMKK1, CASP7, CAVIN1, CCBE1, CCDC57, CCK, CCL20, CCN1, CCN5, CCR7, CD28, CD3E, CD40,
CD44, CD79B, CD9, CDCP1, CDH3, CDKN2A, CDO1, CEBPD, CEMIP, CENPV, CEP85, CFAP100, CFHR1, CFHR2, CHAD, CHADL, CHGA, CHL1, CIDEA, CLDN1, CLEC3A, CNGA1, CNMD, CNTN4, COBLL1,
COCH, COL10A1, COL11A1, COL15A1, COL22A1, COL24A1, COL25A1, COL26A1, COL4A1, COL4A2, COL8A2, COL9A1, COL9A2, COL9A3, COMP, COMTD1, CORO2A, CPA2, CPLX1, CPM, CPNE7, CPNE9, CPQ, CREM, CRTAM,
CSF2RB, CSF3, CSRNP1, CX3CL1, CXCL14, CYBRD1, CYP26B1, CYP27A1, CYP8B1, CYSLTR2, CYSTM1, CYTIP, CYTL1, DAB2, DENND4C, DGAT2, DGKA, DGKI, DGLUCY, DHRS3, DIRAS2, DLX5, DMD, DNAJA1, DNASE1L3,
DNER, DRAM2, DRD3, DTNA, DUSP1, DUSP15, DUSP8, DYNLRB2, DZANK1, EBF3, EBP, ECE2, ECM2, EDA, EDN1, EDNRA, EFCAB10, EFEMP1, EFNA5, EGFL6, EGFL7, EGFR, EGR1, ELF3, ELMO3,
EMID1, ENC1, ENG, ENGASE, ENKUR, ENPP1, ENPP2, ENPP3, ENTREP1, EOGT, EPB41L4A, EPB41L5, EPGN, EPHA1, EPHA4, EPHX1, EPYC, ESCO1, ETHE1, EVA1C, EXTL1, F13A1, FABP4, FAH, FAM110B,
FAM110D, FAM131B, FAM163B, FAM181B, FAM20A, FAM78B, FAM81A, FANCB, FAP, FBLIM1, FBXL13, FBXL2, FCHO1, FEZ1, FGD4, FGFR2, FGFR3, FGFRL1, FGL1, FGL2, FKBP1B, FKBP5, FKBP6, FLRT3, FNDC1,
FNDC4, FNDC5, FOS, FOSL2, FOXI3, FOXK1, FOXO6, FRZB, FST, FYB1, FZD9, GABRA4, GABRD, GAL3ST1, GALNT14, GALNTL6, GBP4, GBP7, GCAT, GCHFR, GCOM1, GFPT1, GFPT2, GGT1, GGT2P,
GGT3P, GGT5, GGTLC1, GGTLC2, GGTLC3, GM2A, GNAO1, GPATCH3, GPC4, GPR132, GPR141, GPR157, GPR158, GPR18, GRAMD2B, GREM1, GRIN3A, GRXCR2, GSDME, GTSE1, GUCY1A2, GYPC, HAL, HAO1, HAPLN1,
HAS2, HAVCR1, HBEGF, HCK, HEBP1, HECW2, HELT, HEMGN, HEXA, HEY1, HGF, HIF1A, HIPK2, HNRNPK, HPGD, HPS5, HPSE, HS3ST5, HS6ST2, HSPA12B, HSPA2, HSPB8, HTR1D, HTR7, HUNK,
HVCN1, ICA1, ID4, IDH3G, IFNG, IFNK, IGFBP2, IL10, IL18BP, IL19, IL1B, IL1R2, IL20RA, IL31RA, IL4, INHBA, INPPL1, INSC, IPCEF1, IRF1, ISLR, ITGA11, ITGA2, ITM2C, ITPR3,
IYD, JAM2, JPH3, JUN, KAZN, KCNA3, KCNAB1, KCNK13, KCNMB1, KIAA1755, KIF11, KIF9, KLF15, KLHL18, KMO, KYNU, LACC1, LAMA4, LAMA5, LAMB3, LAMC2, LAMP5, LANCL3, LARGE2, LAT2,
LCAT, LGALS2, LHFPL5, LIF, LIMD2, LIN54, LMCD1, LMO7, LPAR4, LPAR5, LRAT, LRP4, LRRC17, LRRC41, LRRC58, LRRTM2, LSAMP, LTBP1, LTBP2, LY86, LYZ, LZTFL1, MAL, MAPK11, MAT1A,
MATCAP1, MATN1, MAZ, MCF2L, MDFI, MDK, MED12L, MEF2B, MEOX2, METTL27, MFAP2, MGLL, MGP, MICALL2, MINDY3, MINPP1, MKI67, MLKL, MLPH, MME, MMP13, MMP23B, MMP7, MMRN2, MND1,
MORN2, MORN3, MOXD1, MPEG1, MPG, MPP7, MPV17L2, MPZL2, MSMB, MTERF1, MTHFS, MYL1, MYL12A, MYL12B, MYLK, MYO9A, MYOM3, MYZAP, NAA38, NANOS1, NAV3, NCF4, NCS1, NDNF, NELL1,
NEO1, NEURL1B, NEXN, NGEF, NGFR, NIBAN1, NIPAL1, NKX2-8, NLRC5, NOD1, NOG, NOX3, NOXO1, NPDC1, NPNT, NPY, NR2F2, NR4A2, NR4A3, NRARP, NRCAM, NRK, NRN1, OLFM3, OLFM4,
ORAI1, OSR1, OTULIN, P2RX7, P2RY12, P2RY13, P4HA3, PADI3, PALM, PAM, PAMR1, PANX1, PANX3, PAPSS2, PARD6B, PARVA, PAX6, PCDH9, PCOLCE2, PCP4, PCSK1, PCTP, PDE4B, PDE9A, PDXK,
PDZD2, PDZRN3, PELI2, PER3, PFKFB2, PFKFB3, PGAP4, PGF, PHACTR1, PHGDH, PHOSPHO1, PHTF1, PHYHD1, PIM1, PIM3, PINLYP, PKIA, PLA2G4F, PLCXD1, PLEKHM3, PLEKHN1, PLIN1, PLIN2, PLPP1, PLPP5,
PLPPR1, PLPPR5, PLXNA4, PMEL, PNPO, POLR2M, PPIF, PPP1R14C, PPP1R3C, PPP2R2C, PRICKLE1, PRIMA1, PRIMPOL, PRKCQ, PRKG2, PRMT8, PRODH, PRR16, PRR5L, PRRG4, PRXL2A, PSD3, PTGER4, PTGR2, PTN,
PTPN13, PTPN5, PTPN6, PTPRK, PTPRM, PTX3, PXYLP1, QTGAL, RAB4A, RALGPS1, RAMP3, RAPGEF4, RASD1, RASGEF1B, RASL11B, RBP4, RCAN2, RELT, RET, RFLNA, RFLNB, RGCC, RGN, RGS1, RGS3,
RGS4, RGS7BP, RGS9, RHOB, RHOU, RIMBP2, RNF2, ROPN1L, RRAD, RSAD2, RUFY4, RUSC2, RYBP, S100A14, S100A8, S100B, SALL3, SAMD9L, SAMHD1, SAPCD2, SATB1, SBNO2, SBSPON, SCARA5, SCD,
SCG3, SCNN1B, SDC4, SDK2, SEC16B, SELE, SELENBP1, SELENOP, SEMA3A, SEMA3B, SEMA3D, SEMA6D, SEPTIN4, SERPINF1, SERPING1, SERTM1, SESN3, SFRP2, SFRP4, SFXN1, SGCD, SH3YL1, SHISA2, SHISA9, SHROOM3,
SIAH2, SIX2, SKA1, SLAMF1, SLC12A2, SLC13A3, SLC1A6, SLC22A16, SLC25A37, SLC25A4, SLC27A6, SLC35G1, SLC38A3, SLC38A4, SLC39A14, SLC39A8, SLC44A3, SLC47A1, SLC47A2, SLC60A1, SLC7A1, SLC7A5, SLC9A5, SLCO4A1, SLCO4C1,
SLN, SMG8, SMIM5, SNORC, SNTA1, SNX10, SOCS1, SOCS3, SOCS7, SOD3, SORBS2, SORL1, SOX5, SOX9, SPON1, SPRY2, SRD5A2, SRGAP3, SSH2, ST3GAL5, ST3GAL6, ST6GALNAC2, ST8SIA6, STAMBPL1, STAP2,
STC2, STEAP2, STEAP4, STK39, STMN1, STON1, STON1-GTF2A1L, STRBP, STXBP4, SUSD4, SUSD5, SYDE2, SYNDIG1, SYT10, SYT8, SYTL4, TAGAP, TAP2, TBC1D9, TBX10, TBX3, TBX6, TBXA2R, TCF24, TCIM,
TDRP, TENM4, TESC, TFPI2, TGFBR1, TGM2, TGM4, THBS2, THSD4, TINAGL1, TIPARP, TM4SF19, TM6SF1, TMEM116, TMEM150C, TMEM163, TMEM179, TMEM204, TMEM233, TMEM255B, TMEM26, TMEM35A, TMEM47, TMEM61, TMEM9,
TMPRSS13, TMTC2, TNC, TNFAIP3, TNFRSF18, TNFRSF19, TNFRSF1B, TNFRSF25, TNFRSF9, TNFSF10, TNFSF11, TNFSF13B, TNFSF4, TNIK, TNIP2, TNIP3, TNNT3, TOM1L1, TP53TG5, TP63, TRAM1, TRANK1, TRIB1, TRPV4, TSC22D1,
TSKU, TSPEAR, TUSC3, TVP23B, TVP23C, TVP23C-CDRT4, TXK, TXLNG, UACA, UCKL1, UGP2, UGT2A1, UGT8, UNC5C, UPP1, UVRAG, VAMP2, VAT1L, VCAM1, VIP, VSIG4, VSIR, VTN, VWA1, WDFY2,
WFIKKN2, WHAMM, WIPF3, WNK4, WNT16, WNT4, XKR5, XKR6, YDJC, ZBTB14, ZDHHC4, ZFYVE28, ZMYND12, ZNF385B, ZNF423, ZNF462, ZPLD1

Set: PMC6870463-Table 7.xlsx-Family H LPS-LPS Treatment Of BMDMs IRF6
Study: PMC6870463
